microRNA set: CCUGAGA
Species: Gallus gallus
Database: miEAA, miRBase Seed family mature

microRNAs (1):
- gga-miR-6673-3p
